Organism: Homo sapiens
Source: miEAA, NPInter mature

microRNAs (21):
- hsa-miR-1323
- hsa-miR-137-3p
- hsa-miR-149-3p
- hsa-miR-181c-3p
- hsa-miR-214-5p
- hsa-miR-25-3p
- hsa-miR-3064-3p
- hsa-miR-32-3p
- hsa-miR-363-3p
- hsa-miR-367-3p
- hsa-miR-425-3p
- hsa-miR-4262
- hsa-miR-4325
- hsa-miR-507
- hsa-miR-518a-3p
- hsa-miR-527
- hsa-miR-548o-3p
- hsa-miR-557
- hsa-miR-6504-3p
- hsa-miR-92a-1-5p
- hsa-miR-92b-3p

microRNA set: FAM20C
